# ISG15-specific peptidase activity

Organism: Rattus norvegicus
Source: Gene Ontology annotations
Aspect: molecular function
Evidence codes: IEA electronic annotation; ISO sequence orthology

A thiol-dependent isopeptidase activity that cleaves ISG15 from a target protein to which it is conjugated.

Genes annotated directly (1):
- Usp18 (ubiquitin specific peptidase 18): enables, IEA; ISO

Identifier: GO:0019785
Synonyms: ISG15-specific protease activity
Parent terms: is a cysteine-type peptidase activity; is a ubiquitin-like protein peptidase activity
